HIVEP1 (HIVEP zinc finger 1)
Homo sapiens, ChEA3 tissue library, upper GI

Content: genes co-expressed with the factor in samples of this tissue

Co-expressed genes (300):
GPR20, UPF3AP3, CTAGE4, GOLT1B, VAV1, CSRNP2, RPS23P9, PDIA4, MTND2P22, LSM3P5, RNF39, MTND2P18, HNRNPA1P67, GALNT4, SIRT4, KDM4D, AC083873.4, CTAGE15, FRG1CP, RP11-350E12.5, EXOC5, ACY3, PNRC1, DPP4, LRP11,
AKAP17A, APOBEC3C, TRIM45, CGNL1, DND1, KIAA1143, RPL17P22, MAPKAPK5, AC010287.1, PRPS1, RP11-481E4.1, OXTR, AC141586.5, UMPS, RBFOX1, SBNO1, KCNG4, ATXN1, RP11-369G6.2, ALG11, RBP4, PTK7, RP11-471L13.3, ORMDL3, CHD3,
RP11-295P9.2, CXorf58, OGA, ARHGAP18, PABIR1, HSPD1P11, YES1P1, PRR23C, RP11-374M1.9, NBN, TMEM163, RPL21P5, LGSN, MYLK3, AC073264.10, ANKRD50, HMGN1P38, SSX1, RPL36AP26, RP11-667M19.1, RP1-101G11.2, COPA, RP4-764D2.1, RP1-303A1.1, LGI1,
SLC9B1, RP3-520B18.1, SCN5A, AC130464.1, RP11-159H3.1, SULF1, BCLAF1, CHRNA6, GTF3C2, RPL21P104, PABPC1P11, DCP1B, LSM1, AC005094.2, NKD2, LYST, SEC24D, SNX8, SNX15, RNF170, FBH1, OTUD5, NUP155, LIN7B, RP11-1319K7.1,
RP11-195E2.2, TBC1D20, RPSAP6, NEK9, ADRA1A, RPL5P4, TCAP, KRR1P1, NADK2, DNAL4, ZG16B, RP4-583P15.14, ZNF491, PDS5B, FAM86LP, RPSAP74, TRIM60P14, QTRT1, UGT3A1, GAGE1, RP11-542C16.2, RPS4XP15, RSBN1L, RP11-252I14.1, RP11-654E17.2,
PPP1R3B, BRINP2, SSBP1, RP11-564A8.4, ZNF185, DMGDH, NR1I3, RPL5P5, SERPING1, APOOP5, NDUFA9P1, LRP6, MTATP6P27, EXOG, MTCH1, RPL6P7, FHL5, C12orf56, ZSCAN2, HAS3, CTD-2235C13.1, C19orf73, OVOL2, WTAPP1, RPS10P2,
RP4-756H11.5, BTN2A2, PBX4, SEPTIN14, RPL31P35, ITSN2, PGBD2, PRR13P2, SS18, RPL21P17, ANGEL2, NFRKB, BPTF, MRPL44, CACNA1F, RP3-454G6.2, ADAT3, RP11-481K9.4, H2BC7, H2AC8, PLVAP, RP11-452K12.6, PICK1, RP11-12A20.6, PSMD5,
GOLGA5, AC007906.1, VAX1, GABRA4, RP11-445P17.5, CTAGE8, CSTF2T, CMYA5, PITPNM3, RPL37AP8, HSF2, ZNF420, ERI1, TEFM, RBM20, ETF1P2, LIN9, ZDHHC11, RPL17P44, RP5-827C21.1, TPCN1, GPR141, ZFP42, ANO9, PLAAT1,
NACA2, CYP21A1P, RP11-29O13.1, AC108059.2, RPL5P34, TRIAP1, GDAP1L1, NSMAF, TAB2, MTND6P18, FTH1P1, CPB2, GSTM1, CD22, RPL13AP23, PRR13, FAR2P3, TBXAS1, ENSA, SNX10, VCL, ZSCAN12, CBX1P2, LIME1, KNTC1,
RPL17P41, NEFH, PSMD12, ACAP2, RP11-163G10.2, LTO1, PEX10, DSTNP1, PCDH17, AP002381.2, MEX3A, SELENOV, FGD3, SLC25A24, KRIT1, GALM, COX7B2, EML4, TMEM223, TOP3BP1, CTD-2021K4.1, BCAS3, RP4-778K6.1, AC023491.2, DRG2,
CCDC77, ZMYND19, VPS13C, NDUFA3P3, ZKSCAN7, ITSN1, BRCA1, TMX4, PCMTD1, PMS2P2, MEX3B, UBE3B, TMIGD2, BCL2L2, ZNF333, ARHGEF19, PCYT1B, RP11-54D18.2, RP11-463H24.1, ITPRID1, EIF5AL1, TARM1, HACL1, PCDHB12, AC069154.4,
P4HA3, LETMD1, IL1RAPL2, MAP7D1, MPPED1, MERTK, ZNF292, RPL23AP97, IMPACT, DIPK1C, FGFR1, OGDH, SLC39A3, KATNAL2, RP1-179N16.3, RPL29P14, NBPF2P, CAPN8, STRN3, SHISA5, DNAJB14, RP3-393E18.1, EDN2, CLCC1, PDP2
